Organism: Homo sapiens
Source: ChEA3 tissue library, fibroblast
Content: genes co-expressed with the factor in samples of this tissue

Co-expressed genes (300):
CBL, TBC1D14, CNOT1, CDK14, HUWE1, CDK12, EP300, MRPL42P6, TRRAP, NUP153, SLFN14, ADAR, ECPAS, AC005363.9, PTBP3, DDX17, AFDN, TCF20, NSD1, NUFIP2, GCN1, WNK1, LARP1, ACACA, TASOR2,
AHCTF1, CDK5RAP2, ICE1, PDPK1, AC007563.4, CSDE1, EIF4B, STRN, NR2C2, TOP2B, PRPF8, MAML1, WDR82, BTAF1, SETD5, RNF169, RCC2, CASC3, XPO7, MEX3C, AFF1, PBX2, PRKDC, PIK3C2A, IPO7,
ZNF618, NUP205, TAB2, USP24, MED13, CKAP5, HCFC1, ARHGEF11, HIPK1, SMAD4, KDM2A, JPT2, SRRM2, ACIN1, HEATR1, USP9X, CHD8, PANK3, ALMS1, CMTM4, RPL34P23, SLC41A1, ZNF664, ANAPC1, KDM1A,
DENND11, GTF2I, RPS27P14, IPO5, HTT, ZNF687, PRRC2A, RBM12, ZNF532, MED1, TBC1D16, UBXN7, ZFYVE9, SRCAP, MTOR, MTND5P23, SMARCD1, MED12, CRKL, UBR4, CHD4, RPL35AP33, ARFGEF1, SMARCC1, AMER1,
POGZ, ARHGAP35, TICRR, SF3B3, GSK3B, LRBA, RP11-535E8.2, CTNND1, TMEM164, SNRNP200, SMCR8, UBE4B, LRP6, TMED8, DCAF1, TJP1, SPINDOC, BLTP2, TENT4A, TAF4B, EIF4EBP2, CBX1, DOCK1, SPECC1L, POLR1A,
DUSP16, KMT2D, PIP5K1A, MTND4LP5, LLGL1, EEF2, PTPDC1, USP25, MTCYBP22, PLCG1, CAD, MLEC, NOTCH2, STAT5B, ZNF609, ZNF592, HNRNPL, HDGF, RP5-862P8.2, ATP2A2, KDM4A, COPG2, YAP1, HNRNPU, CDC42BPB,
PTPRG, UGGT1, GPBP1L1, ATXN1L, DHX9, SMCHD1, ASXL2, CHD6, RP11-10D7.5, XPO1, TEAD1, IQGAP1, MED14, AARS1, TRIP12, BCL9, ARHGAP19, CASK, PATL1, B4GALT5, XPO6, ZMYM3, DDX6, MBTD1, MACF1,
SYNGAP1, CPSF7, SETDB1, MED13L, NUP98, ZC3H11A, ANKRD17, RPL12, KIF2C, RBM27, SIN3A, PDS5A, NUP155, FOXJ3, EPB41, NUP214, ZDHHC20, ARAP3, ZBED4, GBP2, LARS1, SMARCA5, MYSM1, MIX23P5, ILF3,
UBR5, ANO6, SSRP1, ATXN2L, KDM6A, MDN1, RFWD3, RAD23B, SH3PXD2B, SMG1, JMJD1C, RPL4, PTBP1, CHAMP1, RP11-667M19.9, TMEM92, PEX5, XPOT, MTA1, RP3-399J4.2, SEC16A, SND1, ZMYM4, MDC1, ARHGAP21,
UBN1, AFF4, WDFY3, DMXL1, RGP1, PUM1, UBP1, ATP1A1, ABL1, CLASP1, DYRK1A, TCF3, PARD3, CEP192, KCTD3, SF1, PABPC1, BRD1, OTUD4, XPO4, NUMA1, SIK3, SF3A1, RNF213, LRPPRC,
ZKSCAN8, GTF3C4, UBE2O, TAOK1, EIF4G3, UNC119B, SLC6A6, RALGAPB, URB1, ZNF217, MIB1, FOXO4, PHF3, ADGRL2, MAPK6, PRR14L, TNRC6A, RP11-404E12.1, TNKS2, MCL1, USP7, HNRNPUL1, PCBP2, NBEAL2, DAG1,
KLHL15, AGFG1, CHML, TRAPPC10, APP, PRRC2C, YTHDF1, PRRC2B, MID1IP1, GNA13, PDPR, DLST, BCOR, AK4, EXTL3, SLC39A14, ATG2B, NOP9, RERE, QSER1, ARPP19, SP3, GGA3, NUP188, PTPRS

Transcription factor: SP1 (Sp1 transcription factor)
